threonine aldolase activity
Rattus norvegicus, Gene Ontology annotations

Catalysis of the reaction: L-threonine = glycine + acetaldehyde.

Identifier: GO:0004793
Synonyms: L-threonine aldolase activity
Parent terms: is a aldehyde-lyase activity
Child terms with annotated genes: L-allo-threonine aldolase activity (2)
Aspect: molecular function
Evidence codes: ISO sequence orthology

Genes annotated directly (1):
- Shmt1 (serine hydroxymethyltransferase 1): enables, ISO

Further genes annotated to more specific terms (1):
Shmt2
